COTL1 (Homo sapiens): relations recorded in curated interaction databases

COTL1 interacts with ACE2 (BioGRID) [PMID 36057605]; ACTA1 (BioGRID/HPRD) [PMID 11297527, 11583571]; ACTB (BioGRID) [PMID 11583571]; ACTG1 (BioGRID) [PMID 11297527]; ALOX5 (BIND/IntAct/DIP/BioGRID/HPRD) [PMID 10051563, 11297527, 16924104, 19579006, 19807693, 25034252]; ARHGDIA (BioGRID) [PMID 26344197]; BAP1 (BioGRID) [PMID 35446349]; BRCA1 (BioGRID) [PMID 34591612]; BRD4 (BioGRID) [PMID 32416067]; CANX (IntAct/BioGRID) [PMID 30021884]; CD2BP2 (BioGRID) [PMID 22939629]; CFL1 (BioGRID) [PMID 26344197]; CFTR (IntAct) [PMID 36012204]; CRIP1 (BioGRID) [PMID 26344197]; DCAF11 (BioGRID) [PMID 37689310]; DUT (BioGRID) [PMID 26344197]; ELAVL1 (BioGRID) [PMID 19322201]; EZH2 (BioGRID) [PMID 36517590]; FSCN1 (BioGRID) [PMID 26344197]; HEBP1 (BioGRID) [PMID 26344197]; HMGCL (BioGRID) [PMID 35831314]; HSPA8 (BioGRID) [PMID 32687490]; IKBKE (IntAct) [PMID 17353931]; JPT1 (BioGRID) [PMID 26344197]; MAPT (IntAct) [PMID 35063084].
COTL1 interacts with MCM2 (BioGRID) [PMID 25963833]; MDH2 (BioGRID) [PMID 26344197]; MYC (BioGRID) [PMID 29467282]; MYO10 (BioGRID) [PMID 36861887]; PCBP1 (BioGRID) [PMID 26344197]; PDCD6IP (BioGRID) [PMID 35831314]; PDE6H (IntAct/BioGRID) [PMID 25416956]; PGM2L1 (BioGRID) [PMID 35831314]; PHLPP1 (BioGRID) [PMID 33397691]; PINX1 (IntAct) [PMID 17353931]; PPIB (IntAct/BioGRID) [PMID 30021884]; PRKAB1 (IntAct) [PMID 17353931]; RAB4A (BioGRID) [PMID 37232246]; RHOG (IntAct) [PMID 33513601]; RIGI (BioGRID) [PMID 32513696]; SH2D3C (IntAct/BioGRID) [PMID 31980649]; SH3BGRL (BioGRID) [PMID 26344197]; STAU1 (BioGRID) [PMID 36232890]; TAGLN2 (BioGRID) [PMID 26344197]; TERF2IP (IntAct/BioGRID) [PMID 21044950]; TIAL1 (BioGRID) [PMID 26344197]; TKT (BioGRID) [PMID 26344197]; TMTC3 (BioGRID) [PMID 26344197]; TRIM67 (BioGRID) [PMID 36215168]; UBE2M (BioGRID) [PMID 26344197].
COTL1 interacts with VHL (IntAct) [PMID 17353931].